# Mucolipidosis Type IV

Organism: Homo sapiens
Source: Enrichr library DisGeNET
Set type: genes associated with a disease
Resource: https://www.disgenet.org

Genes (15):
APOB CRTC1 EPHA3 GAST GJB2 HEXA LAMP3 LSAMP MCOLN1 MCOLN2 MCOLN3 PKD2 TBPL1 TMEM163 TYRP1
